Organism: Caenorhabditis elegans
Source: WormCat

Genes (50):
sre-1, sre-11, sre-12, sre-13, sre-14, sre-15, sre-16, sre-18, sre-19, sre-2, sre-20, sre-22, sre-23, sre-24, sre-26, sre-27, sre-28, sre-29, sre-3, sre-30, sre-31, sre-32, sre-33, sre-34, sre-35,
sre-36, sre-37, sre-38, sre-39, sre-4, sre-40, sre-41, sre-42, sre-43, sre-44, sre-45, sre-46, sre-47, sre-49, sre-5, sre-51, sre-52, sre-53, sre-54, sre-55, sre-56, sre-6, sre-7, sre-8, sre-9

Category: Transmembrane protein: seven transmembrane receptor: sre
